Organism: Rattus norvegicus
Source: Gene Ontology annotations
Aspect: biological process
Evidence codes: IEA electronic annotation; ISO sequence orthology; ISS sequence or structural similarity

Genes annotated directly (5):
- Bmal1 (basic helix-loop-helix ARNT like 1): involved in, ISS; ISO
- Clock (clock circadian regulator): involved in, ISS; ISO
- Cuedc2 (CUE domain containing 2): acts upstream of or within, ISO
- Ryr2 (ryanodine receptor 2): involved in, IEA; ISO
- Slc7a11 (solute carrier family 7 member 11): acts upstream of or within, ISO

Genes annotated directly: involved in, ISO (4):
Npas2, Adh5, Fkbp1b, Selenos

Further genes annotated to more specific terms (5):
Arhgdia, Arhgdib, Nos2, Smpd3, Vasn

GO term: response to redox state
Any process that results in a change in state or activity of a cell or an organism (in terms of movement, secretion, enzyme production, gene expression, etc.) as a result of a stimulus indicating redox state. Redox state refers to the balance of oxidized versus reduced forms of electron donors and acceptors in an organelle, cell or organ; plastoquinone, glutathione (GSH/GSSG), and nicotinamide nucleotides (NAD+/NADH and NADP+/NADPH) are among the most important.
Identifier: GO:0051775
Synonyms: redox signal response
Parent terms: is a response to stimulus
Child terms with annotated genes: cellular response to redox state (5)
